Organism: Drosophila melanogaster
Source: Gene Ontology annotations
Aspect: cellular component
Evidence codes: EXP inferred from experiment; IBA biological aspect of ancestor; IDA direct assay; IEA electronic annotation; IMP mutant phenotype

Genes annotated directly (29):
- bchs (blue cheese): located in, IDA PMID:17079274
- brp (bruchpilot): is active in, IDA PMID:39747038 | located in, IDA PMID:16543132; IDA PMID:16614170; EXP PMID:19596851; IDA PMID:19771148; 7 more
- Bsg (Basigin): located in, IMP PMID:17548512
- cac (cacophony): located in, IDA PMID:14715960
- CaMKII (Calcium/calmodulin-dependent protein kinase II): located in, IDA PMID:16413491
- CG31211 (uncharacterized protein): is active in, IBA
- CG42795 (uncharacterized protein): is active in, IDA PMID:39747038
- cpx (complexin): located in, IDA PMID:23769723
- DAAM (Dishevelled Associated Activator of Morphogenesis): located in, IDA PMID:29487108
- Fas2 (Fasciclin 2): located in, IDA PMID:19850080
- Fife (fife): located in, IDA PMID:23197698
- Git (G protein-coupled receptor kinase interacting ArfGAP): located in, IDA PMID:24882013
- KaiR1D (Kainate-type ionotropic glutamate receptor subunit 1D): located in, IDA PMID:28658618
- Liprin-alpha (Liprin-alpha): is active in, IBA | located in, IDA PMID:19596851; IDA PMID:20176924
- Liprin-beta (Liprin-beta): is active in, IBA
- Nmnat (Nicotinamide mononucleotide adenylyltransferase): located in, EXP PMID:17132048; IMP PMID:30692130; IEA
- Nrx-IV (Neurexin IV): located in, IDA PMID:19896112
- nSyb (neuronal Synaptobrevin): colocalizes with, IDA PMID:21931740
- Rab2 (Rab2): located in, EXP PMID:33822845; IEA
- Rab3 (Rab3): colocalizes with, IDA PMID:21931740 | located in, IDA PMID:20005823
- RhoGAP100F (Rho GTPase activating protein at 100F): located in, IDA PMID:20176924; IDA PMID:24882013; IDA PMID:27526206
- Rim (Rab3 interacting molecule): is active in, IDA PMID:39747038 | located in, IDA PMID:23175814
- S6k (Ribosomal protein S6 kinase): located in, IDA PMID:21930778
- Srpk79D (Serine-arginine protein kinase at 79D): located in, IDA PMID:19771148; IDA PMID:19851455; IDA PMID:28606304; IDA PMID:38738619; 1 more
- stj (straightjacket): located in, IDA PMID:20704589
- stnB (stoned B): located in, IDA PMID:24882013
- Ten-a (Tenascin accessory): located in, IDA PMID:22426000
- unc-13 (unc-13): located in, IDA PMID:27526206
- Vps35 (Vacuolar protein sorting 35): located in, IDA PMID:28482024

Further genes annotated to more specific terms (2):
Nrx-1, Rbp

GO term: presynaptic active zone
A specialized region of the plasma membrane and cell cortex of a presynaptic neuron; encompasses a region of the plasma membrane where synaptic vesicles dock and fuse, and a specialized cortical cytoskeletal matrix.
Identifier: GO:0048786
Synonyms: pre-synaptic active zone; presynaptic specialization
Parent terms: is a cellular anatomical structure; part of presynapse
Child terms with annotated genes: presynaptic active zone membrane (2); presynaptic active zone cytoplasmic component (9)
